DNA topoisomerase activity
Gallus gallus, Gene Ontology annotations

Catalysis of the transient cleavage and passage of individual DNA strands or double helices through one another, resulting a topological transformation in double-stranded DNA.

Identifier: GO:0003916
Parent terms: is a nucleic acid conformation isomerase activity; is a catalytic activity, acting on DNA
Child terms with annotated genes: DNA topoisomerase type I (single strand cut, ATP-independent) activity (4); DNA topoisomerase type II (double strand cut, ATP-hydrolyzing) activity (3)
Aspect: molecular function
Evidence codes: IEA electronic annotation; ISS sequence or structural similarity

Genes annotated directly (3):
- TOP2B (topoisomerase (DNA) II beta): enables, ISS
- TOP3A (topoisomerase (DNA) III alpha): enables, IEA
- TOP3B (topoisomerase (DNA) III beta): enables, IEA

Further genes annotated to more specific terms (4):
TOP1MT TOP2A SPO11 TOP1
